Organism: Homo sapiens
Source: miEAA, NPInter mature

microRNAs (59):
- hsa-miR-1229-3p
- hsa-miR-1243
- hsa-miR-1298-5p
- hsa-miR-1323
- hsa-miR-141-3p
- hsa-miR-142-3p
- hsa-miR-183-3p
- hsa-miR-186-3p
- hsa-miR-192-3p
- hsa-miR-205-3p
- hsa-miR-215-5p
- hsa-miR-216b-5p
- hsa-miR-25-3p
- hsa-miR-27a-3p
- hsa-miR-27b-3p
- hsa-miR-2909
- hsa-miR-298
- hsa-miR-299-3p
- hsa-miR-31-5p
- hsa-miR-3126-3p
- hsa-miR-3198
- hsa-miR-338-3p
- hsa-miR-367-3p
- hsa-miR-370-3p
- hsa-miR-409-3p
- hsa-miR-4256
- hsa-miR-4294
- hsa-miR-4309
- hsa-miR-432-3p
- hsa-miR-502-3p
- hsa-miR-513a-3p
- hsa-miR-515-3p
- hsa-miR-519e-3p
- hsa-miR-524-3p
- hsa-miR-525-3p
- hsa-miR-541-3p
- hsa-miR-544a
- hsa-miR-548a-5p
- hsa-miR-548b-3p
- hsa-miR-548c-3p
- hsa-miR-548d-3p
- hsa-miR-548h-5p
- hsa-miR-548i
- hsa-miR-548j-5p
- hsa-miR-548n
- hsa-miR-548o-3p
- hsa-miR-548w
- hsa-miR-555
- hsa-miR-559
- hsa-miR-561-3p
- hsa-miR-578
- hsa-miR-589-3p
- hsa-miR-593-3p
- hsa-miR-612
- hsa-miR-622
- hsa-miR-623
- hsa-miR-665
- hsa-miR-7-2-3p
- hsa-miR-877-3p

microRNA set: SEMA4D
